# Cardiomyocyte Apoptosis

Organism: Homo sapiens
Source: miEAA, TAM Function precursor

microRNAs (7):
hsa-mir-30d, hsa-mir-146b, hsa-mir-133a-1, hsa-mir-21, hsa-mir-30b, hsa-mir-133a-2, hsa-mir-133b
